Phenotype: absent liver primordium
Species: Xenopus laevis
Database: Xenbase phenotype annotations
Description: Absence of liver primordium.
Identifier: XPO:0103298
Synonyms: missing liver primordium

Genes whose perturbation gives this phenotype (2):
- bmp2.L (bone morphogenetic protein 2 L homeolog): morpholino injection PMID:22863744
- bmp2.S (bone morphogenetic protein 2 S homeolog): morpholino injection PMID:22863744
